Organism: Homo sapiens
Source: miEAA, NPInter mature

microRNAs (6):
hsa-miR-1197, hsa-miR-376c-3p, hsa-miR-146b-5p, hsa-miR-7153-5p, hsa-miR-615-3p, hsa-miR-146a-3p

microRNA set: SMDT1
